GO term: procollagen-lysine 5-dioxygenase activity
Species: Bos taurus
Database: Gene Ontology annotations
Description: Catalysis of the reaction: L-lysyl-[collagen] + 2-oxoglutarate + O2 = (5R)-5-hydroxy-L-lysyl-[collagen] + succinate + CO2.
Identifier: GO:0008475
Parent terms: is a 2-oxoglutarate-dependent dioxygenase activity; is a catalytic activity, acting on a protein
Aspect: molecular function
Evidence codes: IBA biological aspect of ancestor; IEA electronic annotation; ISS sequence or structural similarity

Genes annotated directly (3):
- PLOD1 (procollagen-lysine,2-oxoglutarate 5-dioxygenase 1): enables, IEA; IBA; ISS
- PLOD2 (procollagen-lysine,2-oxoglutarate 5-dioxygenase 2): enables, IEA
- PLOD3 (procollagen-lysine,2-oxoglutarate 5-dioxygenase 3): enables, IEA; IBA
